Phenotype: Short ear
Species: Homo sapiens
Database: Human Phenotype Ontology gene annotations
Description: Median longitudinal ear length less than two SD above the mean determined by the maximal distance from the superior aspect to the inferior aspect of the external ear.
Identifier: HP:0400005
Synonyms: Short ears
Parent terms: is a Abnormal pinna morphology

Genes with this phenotype in their diseases (3):
- CAMTA1 (calmodulin binding transcription activator 1): cerebellar dysfunction with variable cognitive and behavioral abnormalities (OMIM:614756, 2/11); Non-progressive cerebellar ataxia with intellectual disability (ORPHA:314647, very rare)
- CREBBP (CREB binding lysine acetyltransferase): Menke-Hennekam syndrome 1 (OMIM:618332, 6/24)
- POU4F1 (POU class 4 homeobox 1): Non-progressive cerebellar ataxia with intellectual disability (ORPHA:314647, very rare)

Genes in whose patients this phenotype was looked for and not seen (1):
- FRYL (FRY like transcription coactivator): Pan-Chung-Bellen syndrome (OMIM:621049, 0/14)
